MEOX1 (mesenchyme homeobox 1)
Homo sapiens, ChEA3, ARCHS4 co-expression library

Content: the 300 genes whose expression follows the factor's most closely across public RNA-seq samples

Co-expressed genes (300):
LEP AQP7 TRARG1 GPD1 PLIN1 SEMA3G CIDEC GPIHBP1 BTNL9 AOC3 CHRDL1 CD300LG ADIPOQ LIPE ECM2 FZD4 PNPLA2 PALMD SORBS1 PLIN4 NPR1 ITIH5 GYG2 RETSAT RAPGEF3
DGAT2 LPL HSPB6 KCNIP2 GPAM CYP1A1 ADIRF PCOLCE2 TNS1 THRSP CIDEA TNMD ANGPTL2 COL15A1 ACACB CD36 RBP7 ADH1B TNS2 FHL1 FABP4 DEFB132 DPT PLAAT5 HSPA12B
ADCY4 EGFL6 CLEC3B PPP1R1A GSN ITGA7 MCAM MEOX2 ALDH2 C1QTNF1 FMOD MGLL DDR2 SIK2 ADCY6 AGPAT2 MYO1C SYNPO SLC19A3 ADRA2A IRX6 PHLDB1 AQP7P1 EMCN PPARG
BOK GHR VEGFB PLAAT3 PKDCC CEBPA NOTCH4 PALM2AKAP2 PFKFB1 CCL14 FBLN2 MMRN2 PLAC9 VKORC1L1 CRTAP LAMA4 MRAS SOX18 G0S2 LGALS12 RHOQ ABLIM3 ADAMTS15 PTGER3 EHD2
ESAM NHERF2 ELOCP30 CAV2 AQP1 OR8H2 CCDC3 FMO2 AIFM2 CYBRD1 SH3D19 EPAS1 MYZAP CAVIN1 RDH5 MTARC1 LVRN PLVAP RAMP2 NEURL1B ANXA6 CLDN5 TGFBR2 SOD3 ACKR1
ACO1 CCDC69 CD34 HSPB7 MDFIC CLMP SLIT3 GABRE EMP1 RAMP3 C2CD2 MRAP PDE2A HRCT1 CRYAB CCN5 TMEM37 OR8H3 LAMB2 CAV1 AVPR2 PFKFB3 KANK4 EPHX1 SCN4A
SYNE3 CTIF CFD LIMS2 TNN CYB5R3 GPX4 PLPP1 LMCD1 LTBP4 TLN2 RASIP1 PDGFRB MYL9 PRXL2A SCN4B TNXB SSPN PRELP ECHDC3 ROBO4 PTPRM LRP1 CD151 EGFLAM
FXYD1 OR2C1 ADGRF5 SIX1 KIF1C ZCCHC24 PGM1 GOLGA2P2Y SCARA5 TSPAN9 TRIP10 FGD5 SNCG ACSL1 ADGRA2 COQ8A TMEM132C CCM2L DOCK6 CES1 CD81 ACADVL PC BTBD6 PRKACA
ABCA8 AGTR1 ATP2B4 CD248 SPTBN1 RRAS SPARC AQP7P2 ANO6 NFE2L1 KANK2 MAOA CDKN2C ASPH PYGL PODN CALB2 DKK2 PRRX1 A4GALT FERMT2 KANK3 CASKIN2 FADS3 ACSS2
GASK1B TMTC1 SAA1 AHNAK VIT TSPAN15 MBD2 PECAM1 ENG COL4A2 PTPRB TK2 ADGRL4 SERPING1 SORBS3 TRIM8 EPB41L2 SHANK3 PCDH12 TSPAN4 C1S SCD KLHL31 HOXD12 SGCG
LRRC32 SASH1 GPR146 CAT CNOT12 VWF CYGB GIMAP8 JCAD KLB TSKU CALCOCO1 HSDL2 ATOH8 PMP22 ESYT1 RPL12P45 AQP7P5 FAH H6PD OLFML1 THBS4 HOXD9 MAP3K6 CLIC5
HTRA3 TIMP4 LIMA1 MFAP5 ECEL1 AMOTL2 GLYAT COX7A1 PITX3 HDAC7 ACVR1C ANXA11 MXRA7 SLC12A4 RARRES2 ELMOD3 MXRA8 ADAMTS5 CDH5 GALNT15 COPZ2 RBPMSLP ABCA10 ELOVL5 PCYOX1
